Organism: Escherichia coli K-12
Source: Gene Ontology annotations
Aspect: biological process
Evidence codes: IBA biological aspect of ancestor

Genes annotated directly (1):
- nadC: involved in, IBA

GO term: quinolinate catabolic process
The chemical reactions and pathways resulting in the breakdown of quinolinate, the anion of quinolinic acid, also known as 2,3-pyridinedicarboxylic acid.
Identifier: GO:0034213
Synonyms: quinolinate breakdown; quinolinate catabolism; quinolinate degradation
Parent terms: is a dicarboxylic acid catabolic process; is a quinolinate metabolic process; is a pyridine-containing compound catabolic process
